# maternal process involved in female pregnancy

Organism: Macaca mulatta
Source: Gene Ontology annotations
Aspect: biological process
Evidence codes: IEA electronic annotation

A reproductive process occurring in the mother that allows an embryo or fetus to develop within it.

Genes annotated directly (1):
- HAVCR2 (hepatitis A virus cellular receptor 2): involved in, IEA

Further genes annotated to more specific terms (11):
TMED2, DCAF13, NDRG3, CSMD1, GHSR, LOC698056, VDR, PARP2, TPPP3, PTN, STOX2

Identifier: GO:0060135
Parent terms: is a multicellular organismal reproductive process; part of female pregnancy
Child terms with annotated genes: maternal placenta development (10); mammary gland branching involved in pregnancy (1)
